Gene set: Regulation of Protein Localization to Membrane (GO:1905475)
Species: Homo sapiens
Database: Enrichr library GO Biological Process 2026
Set type: genes annotated to a Gene Ontology biological process
Resource: http://www.geneontology.org/

Genes (36):
PRKN, PIK3CA, PKP1, CRIPT, GSN, NECAB2, CLN3, STX8, VPS4A, CAMK2D, DSG3, APPL1, VAMP8, MMP14, FYN, GPC1, CAMK2B, GPC3, PDZK1, GPC2, STX7, ACTB, VTI1B, INS, AR,
SIRT6, GPC5, GBP1, CAMK2G, LDLRAP1, SPTBN1, SLC5A3, ZDHHC2, CAMK2A, CDK5, ZDHHC7
